Gene list: MPT_NEOPLASM
Species: Mus musculus
Database: MSigDB 2026.2.Mm, tumour phenotype ontology
Description: the observable morphological and physiological characteristics of a benign or malignant tissue growth resulting from uncontrolled cell proliferation in a mammalian organism that are manifested through development and lifespan
Exact source: MP:0002006

Members (737):
5730403I07Rik, a, A4gnt, Abcb4, Abraxas1, Abraxas2, Acadvl, Ace, Acot12, Acox1, Acox2, Acp3, Actb, Actn4, Acvr1, Adam15, Adam28, Adam9, Adamts12, Adamts18, Adamts3, Adgrl4, Afp, Aggf1, Agk,
Agtr2, Ahr, Ahrr, Aip, Aire, Akr1b8, Aldh2, Alox15, Ambn, Amfr, Anp32b, Antxr1, Anxa1, Anxa7, Apc, Apex1, Apobec3, Ar, Arhgap18, Arhgef4, Arid4a, Arl6ip5, Asxl1, Atad5, Atf2,
Atf3, Atg4c, Atm, Atp11a, Atp11c, Atp2a2, Atp2c1, Atr, Aurka, Aurkb, Auts2, B3gnt6, B4galt3, B9d2, Bad, Bap1, Bard1, Bccip, Bcl2, Bcl2l14, Becn1, Bhlha15, Bhmt, Bin3, Blm,
Blnk, Bmf, Braf, Brca1, Brca2, Brip1, Btg3, Btn2a2, Bub1, Bub1b, Bub3, Cab39l, Cables1, Cacfd1, Camk2g, Capza2, Cat, Cav1, Cav2, Cbx6, Cbx7, Ccdc65, Ccdc80, Ccl2, Ccm2l,
Ccndbp1, Ccng1, Ccr2, Cd151, Cd160, Cd226, Cd248, Cd34, Cd44, Cd47, Cd82, Cd96, Cda, Cdc20, Cdc25a, Cdc73, Cdiptos, Cdk11b, Cdk5rap2, Cdkn1a, Cdkn1b, Cdkn2a, Cdkn2b, Cdkn2c, Cdx2,
Ceacam1, Cebpa, Cebpb, Cep57, Cers2, Chd1l, Chd2, Chek2, Chfr, Chordc1, Chuk, Cibar1, Cimap2, Clspn, Cmip, Col1a1, Col4a2, Cop1, Cops6, Coro1c, Crebbp, Cst3, Ct55, Ctnnb1, Ctsg,
Cuedc2, Cul9, Cxcl16, Cxcr2, Cxcr3, Cxcr6, Cybb, Cygb, Cyld, Cyp1a2, Cyp1b1, Cyp2c23, Cyp2e1, Cytip, Dancr, Dcc, Dclre1a, Ddb2, Dek, Dgkd, Dis3, Dkc1, Dlat, Dmtf1, Dmxl2,
Dna2, Dnai7, Dnajc27, Dnd1, Dnmt1, Dnmt3a, Dock4, Dok1, Dok2, Dok3, Dph1, Drd2, Dusp5, E2f1, Eaf2, Eef1e1, Efna1, Egr1, Ehbp1l1, Eif2s2, Endov, Entpd5, Epha2, Ephx1, Epm2a,
Ercc2, Ercc6, Ercc8, Errfi1, Esam, Esm1, Espl1, Esr2, Ets2, Etv6, Exo1, Ext1, F3, Fah, Fam3d, Fancd2, Fancf, Fancm, Fas, Fasl, Fbln5, Fbxo4, Fdx1, Fdx2, Fdxr,
Fem1a, Fen1, Fgf22, Fgl1, Fhip2b, Fhit, Fkbpl, Flcn, Fli1, Flt3, Flvcr2, Folr1, Fos, Foxm1, Foxn1, Foxo3, Fpr2, Frmd3, Fshr, Fut7, Fut8, Fxyd5, Fzr1, Gadd45a, Gas2l2,
Gast, Gata6os, Gcgr, Ggta1, Glipr1, Gm5544, Gnai2, Gnmt, Gon4l, Gpa33, Gpnmb, Gpr4, Gpr68, Gprc5a, Gpx7, Grm1, Gstp1, Gstp2, Gt(ROSA)26Sor, Gtf2ird1, Gzma, Gzmb, H13, H19, H2-Ob,
H2ax, Habp4, Hace1, Hat1, Hck, Hcst, Hdac11, Helq, Hephl1, Hic1, Hint1, Hipk1, Hivep3, Hmga1, Hmgn1, Hmgxb3, Hpcal1, Hprt1, Hr, Hras, Htatip2, Icam1, Id1, Idh2, Ier3,
Ifnar1, Ifnar2, Ifnb1, Ifng, Ifngr1, Igf2bp2, Igha, Ighg2c, Ighm, Ikzf1, Ikzf3, Il10, Il12a, Il12b, Il12rb2, Il1a, Il1b, Il1r1, Il22, Il22ra2, Il23a, Il5, Il5ra, Il6, Il6ra,
Il6st, Ing1, Ing2, Inha, Inpp5d, Ints15, Ip6k2, Iqgap2, Irf1, Irf4, Irf8, Itgal, Itgb1, Itgb3, Itgb3bp, Jak2, Jam3, Jcad, Kcne2, Kdm4c, Kif15, Kifbp, Kit, Kitl, Klf10,
Klf14, Klhl22, Klk6, Kmt2a, Kras, Krt10, Krt14, Krt18, Krt9, Lag3, Lats1, Layn, Ldah, Lep, Lepr, Lgals3, Lig1, Lig4, Lmo7, Lonp1, Lox, Loxl2, Lpar6, Lpo, Lrg1,
Lrig2, Ltbp4, Ltf, Ly6a, Lyg1, Lypd3, Lyst, Lzts1, Mad1l1, Mad2l1, Map3k6, Map3k8, Mapk8, Mapkapk2, Mapkapk5, Mc4r, Mcm2, Mcm3, Mcm4, Mcm8, Mcm9, Mdm2, Men1, Met, Mfsd1,
Mgat3, Mgat5, Mgmt, Mif, Mir122, Mir139, Mir146, Mir203, Mir21a, Mir301, Mir34a, Mki67, Mlh1, Mmp11, Mmp19, Mmp2, Mmp7, Mmp8, Mmp9, Mmrn2, Morc2a, Mos, Mpg, Msh2, Msh3,
Msh5, Msh6, Msi2, Msmb, Mtdh, Mtf1, Mtss1, Mtus1, Muc1, Muc2, Muc4, Mus81, Mxi1, Myc, Myct1, Myd88, Myh14, Mzf1, Nbeal2, Nbn, Ncapd2, Ncoa3, Ncoa5, Ndrg2, Neil1,
Neu3, Nf1, Nf2, Nfe2, Nfe2l2, Nit1, Nkx2-9, Nkx3-1, Nlrp12, Nlrp6, Nme1, Nop53, Nos2, Nqo1, Nqo2, Nr0b1, Nr1h4, Nr4a1, Nrp1, Nsmce2, Nsun2, Nuak2, Nudt1, Ogg1, Otub2,
Pak1, Paqr3, Pax6, Pcbp4, Pcsk2, Pcsk6, Pcyt1b, Pdcd1, Pdcd1lg2, Pdcd4, Peak1, Per2, Pex1, Pgc, Pgf, Pgr, Phf6, Pik3ca, Pinx1, Pkd1, Pla2g4a, Pla2r1, Plau, Plcd1, Plce1,
Plcl1, Pld1, Plet1, Plg, Plk1, Plk3, Pml, Pms2, Polb, Pold1, Pold4, Pole, Pole4, Polg, Polh, Pomc, Postn, Ppard, Pparg, Ppargc1a, Ppp2r1a, Ppp2r5a, Ppp5c, Prdm2, Prdx1,
Prf1, Prkar1a, Prkca, Prkch, Prkdc, Prl, Prlr, Prmt7, Psmb8, Psmb9, Psme1, Psme2, Psme3, Psph, Ptch1, Pten, Ptger1, Ptger2, Ptger4, Ptgs2, Pth1r, Pthlh, Ptp4a3, Ptprj, Ptprk,
Ptprt, Ptprz1, Pvr, Qpctl, Rad50, Rae1, Rag1, Rala, Ralgapa2, Ralgds, Ranbp2, Raph1, Rarres1, Rasal2, Rassf1, Rassf5, Rb1, Rbbp8, Rbm15, Rbm38, Rc3h1, Rcbtb2, Recql4, Relt, Ret,
Retnlb, Rhob, Rhoj, Rigi, Rint1, Ripk2, Rnf128, Rnf19b, Rnf20, Rnf8, Robo1, Rpa1, Rprm, Rragc, Rras, Rundc1, Runx1, S100a4, S1pr2, Samd9l, Sart1, Sav1, Sbspon, Scrib, Sell,
Serpinb9b, Sf1, Sfn, Sgo1, Sipa1, Sirt2, Ski, Skil, Slc20a2, Slc25a47, Slc29a3, Slc33a1, Slc7a11, Smad3, Smad4, Smad9, Smap1, Smarca4, Smarcb1, Smg1, Smurf2, Soat1, Socs1, Sod1, Sod2,
Spag11a, Sparc, Spart, Spi1, Spn, Spp1, Spry2, Sptbn1, Srpx, Ssbp2, Ssr2, Stab2, Stag1, Stard13, Stat1, Stat6, Stk11, Stk3, Stk38, Stk4, Strap, Suv39h1, Suv39h2, Suz12, Tbrg1,
Tcf3, Tcf7, Terc, Tert, Tes, Tet1, Tet2, Tff1, Tgfb1, Tgfbi, Tgfbr2, Tgm2, Thbs2, Thrb, Tiam1, Ticam1, Tlr2, Tlr3, Tlr4, Tlr7, Tmem219, Tmigd1, Tmprss11d, Tnf, Tnfaip8l3,
Tnfrsf10b, Tnfrsf13b, Tnfrsf1a, Tnfrsf1b, Tnfsf10, Tnik, Tnk1, Tnk2, Tnxb, Tom1l2, Topors, Tpx2, Trap1, Trappc9, Trem1, Trex2, Trim24, Trim27, Trim37, Trim62, Trp53, Trp53bp1, Trp53bp2, Trp53inp1, Trp63,
Trp73, Trpv1, Tsc1, Tsc2, Tspan3, Tspan33, Ttc7, Ttll3, Tusc2, Txnip, Uaca, Uimc1, Ung, Unk, Urah, Usp24, Usp4, Usp44, Vegfd, Vhl, Vsig10l, Wdfy4, Wdhd1, Wif1, Wrn,
Wwox, Xpa, Xpc, Xpnpep1, Xrcc6, Yap1, Zeb1, Zfand2b, Zfp14, Zfp280c, Zfp746, Zfp871
